# PMC9691391-7945884.f3.pdf-196-ENSG00000213988 ZNF90

Organism: Homo sapiens
Source: Enrichr library Rummagene transcription factors
Set type: gene sets mined from supplementary tables of open-access papers
Resource: https://rummagene.com/

Genes (34):
RTRAF, RBM18, MED24, BOD1L1, NAA60, PRRC1, TRIM32, PRSS35, UBL3, LARP4, PMS2, ANAPC16, TFPT, CKAP4, SMARCC1, APBB1, HFM1, PHACTR3, SLC10A5, CKMT2, RAD1, TMEM123, ERI3, RAPGEF6, DNAJC19,
STK35, UBE3A, RCC2, HS3ST3B1, MRPS18C, PLEKHM3, NATD1, MPHOSPH10, MAPK13

Study: PMC9691391
